# CNS perineurial glial cell

Organism: Drosophila melanogaster
Source: Alliance of Genome Resources curated wild-type expression

Any glial cell (FBbt:00005144) that is part of some central nervous system (FBbt:00005094) and is part of some perineurial glial sheath (FBbt:00007089).

Genes expressed here (1):
- Bsg (Basigin): (P-stage, in situ reporter) PMID:31063730

Further genes annotated to more specific terms (25):
Ald1, apt, CG10444, daw, Dg, dlp, for, how, hry, Ilp2, ImpL2, Inx2, lama, MFS14, mir-8, Nrx-IV, Ntan1, Oatp58Dc, Oda, PyK, svp, sws, Tret1-1, Vha55, Vmat

Identifier: FBbt:00007597
Synonyms: CNS perineurial sheath cell; CNS perineurial sheath glial cell; perineurial surface associated glial cell
Parent terms: is a CNS surface glial cell; is a perineurial glial cell
Child terms with annotated genes: adult VNC perineurial glial cell (1); adult brain perineurial glial cell (15); embryonic/larval CNS perineurial glial cell (13)
